Organism: Mus musculus (genes given as human orthologs)
Source: Harmonizome dataset WikiPathways Pathways 2014
Set type: pathway

Genes (155):
ACVR1B, ACVR1C, AKT1, AKT2, AKT3, ARRB1, ARRB2, ATF2, ATF4, BDNF, BRAF, CASP1, CASP2, CASP3, CASP6, CASP7, CASP8, CASP9, CD14, CDC25B, CRK, CRKL, DAXX, DDIT3, DUSP1,
DUSP10, DUSP4, DUSP5, DUSP6, DUSP7, ECSIT, EGF, EGFR, ELK1, FAS, FASLG, FGF4, FLNA, FOS, GADD45A, GCK, GNA12, GRB2, HSPA5, HSPA8, HSPB1, HSPB2, IKBKB, IKBKG, IL1A,
IL1B, IL1R1, IL1R2, JUN, JUND, KRAS, MAP2K1, MAP2K2, MAP2K4, MAP2K5, MAP2K6, MAP2K7, MAP3K1, MAP3K11, MAP3K12, MAP3K13, MAP3K14, MAP3K20, MAP3K4, MAP3K5, MAP3K6, MAP3K8, MAP4K1, MAP4K3, MAP4K4,
MAPK1, MAPK10, MAPK12, MAPK13, MAPK14, MAPK3, MAPK4, MAPK6, MAPK7, MAPK8, MAPK8IP3, MAPK9, MAPKAPK2, MAPKAPK5, MAPT, MAX, MEF2C, MINK1, MOS, MRAS, MYC, NF1, NFKB1, NGF, NLK,
NR4A1, NRAS, NTF4, NTRK1, PAK1, PAK2, PDGFB, PDGFRB, PLA2G10, PLA2G5, PPM1A, PPM1B, PPP3CA, PPP3CB, PPP3CC, PPP3R1, PPP3R2, PPP5C, PRKACA, PRKCB, PRKCD, PRKCG, PRKCH, PRKCZ, PTPN5,
PTPN7, PTPRR, RAC1, RAC2, RAF1, RAP1A, RAP1B, RASA1, RASA2, RASGRP1, RASGRP4, RPS6KA3, SOS2, SRF, STK3, STMN1, TAB1, TAB2, TAOK1, TAOK2, TGFB1, TGFB2, TGFB3, TGFBR1, TGFBR2,
TMEM37, TNF, TP53, TRAF2, TRAF6

Set: MAPK signaling pathway(Mus musculus)
Link: http://www.wikipathways.org/instance/WP493_r78412
